BTN1A1 (Homo sapiens): relations recorded in curated interaction databases

BTN1A1 interacts with ATG4A (BioGRID) [PMID 33961781]; CUL3 (BioGRID) [PMID 35563538]; DCX (BioGRID) [PMID 33961781]; FHIP2A (IntAct) [PMID 34882091]; MEOX2 (BioGRID) [PMID 32296183]; METTL14 (IntAct/BioGRID) [PMID 29507755]; METTL3 (IntAct/BioGRID) [PMID 29507755]; MOSPD2 (IntAct/BioGRID) [PMID 32296183]; MTDH (BioGRID) [PMID 22199357]; NEIL3 (BioGRID) [PMID 35031058]; NME5 (BioGRID) [PMID 33961781]; NTRK1 (BioGRID) [PMID 25921289]; PLIN2 (HPRD) [PMID 12456835]; PLK1 (IntAct/BioGRID) [PMID 19596235]; PPL (IntAct) [PMID 25637025]; PRC1 (BioGRID) [PMID 31586073]; SMAD1 (BIND) [PMID 15761153]; SMAD4 (BIND) [PMID 15761153]; TGFBR1 (BIND) [PMID 15761153]; TRIM11 (BioGRID) [PMID 33961781]; TRIM68 (BioGRID) [PMID 24999993]; XDH (HPRD) [PMID 12456835].